Organism: Homo sapiens
Source: CellMarker 2.0
Tissue: Undefined
Condition: normal

Marker genes (2):
- alpha-SMA: experiment (PMID 28775779)
- MMP2 (matrix metallopeptidase 2): experiment (PMID 33658498)

Cell type: Mesenchymal cell, Undefined
Cell Ontology: CL:0008019
Papers: GSK-3beta suppresses HCC cell dissociation in vitro by upregulating epithelial junction proteins and inhibiting Wnt/beta-catenin signaling pathway. Journal of Cancer 2017 (PMID 28775779) | Somatic mutations and single-cell transcriptomes reveal the root of malignant rhabdoid tumours. Nature communications 2021 (PMID 33658498)
